Gene set: PTPRJ-AS1
Species: Homo sapiens
Database: Enrichr library lncHUB lncRNA Co-Expression
Set type: genes whose expression correlates most with the named gene across public RNA-seq samples
Resource: https://amp.pharm.mssm.edu/lnchub/

Genes (100):
- ZNF460 (zinc finger protein 460)
- ELOA2 (elongin A2)
- ANKAR (ankyrin and armadillo repeat containing)
- TAS2R31 (taste 2 receptor member 31)
- CD300E (CD300e molecule)
- MARCHF1 (membrane associated ring-CH-type finger 1)
- LCOR (ligand dependent nuclear receptor corepressor)
- ANKRD44 (ankyrin repeat domain 44)
- MBD5 (methyl-CpG binding domain protein 5)
- ZBTB20 (zinc finger and BTB domain containing 20)
- ANKRD61 (ankyrin repeat domain 61)
- HAPSTR1 (HUWE1 associated protein modifying stress responses)
- ZNF852 (zinc finger protein 852)
- OCLM
- RNF152 (ring finger protein 152)
- TYW5 (tRNA-yW synthesizing protein 5)
- MOB1B (MOB kinase activator 1B)
- ZNF91 (zinc finger protein 91)
- CLEC12A (C-type lectin domain family 12 member A)
- KCNRG (potassium channel regulator)
- INO80D (INO80 complex subunit D)
- TLR8 (toll like receptor 8)
- GCNT7 (glucosaminyl (N-acetyl) transferase family member 7)
- RC3H1 (ring finger and CCCH-type domains 1)
- SPDYE16 (speedy/RINGO cell cycle regulator family member E16)
- TSSK4 (testis specific serine kinase 4)
- ADAM20 (ADAM metallopeptidase domain 20)
- GPR52 (G protein-coupled receptor 52)
- VPS13C (vacuolar protein sorting 13 homolog C)
- SLC16A7 (solute carrier family 16 member 7)
- ATAD2B (ATPase family AAA domain containing 2B)
- SPDYE6 (speedy/RINGO cell cycle regulator family member E6)
- EVI2B (ecotropic viral integration site 2B)
- SMG1 (SMG1 nonsense mediated mRNA decay associated PI3K related kinase)
- AGO3 (argonaute RISC catalytic component 3)
- DGKI (diacylglycerol kinase iota)
- SPMIP2 (sperm microtubule inner protein 2)
- ZNF81 (zinc finger protein 81)
- NKTR (natural killer cell triggering receptor)
- UBN2 (ubinuclein 2)
- SPDYE2 (speedy/RINGO cell cycle regulator family member E2)
- ZNF808 (zinc finger protein 808)
- HMBOX1 (homeobox containing 1)
- CCDC144A (coiled-coil domain containing 144A)
- N4BP2L2 (NEDD4 binding protein 2 like 2)
- PBOV1 (prostate and breast cancer overexpressed 1)
- ZNF782 (zinc finger protein 782)
- ZNF717 (zinc finger protein 717)
- DMXL2 (Dmx like 2)
- BTBD18 (BTB domain containing 18)
- MAP3K2 (mitogen-activated protein kinase kinase kinase 2)
- TAS2R50 (taste 2 receptor member 50)
- LILRA1 (leukocyte immunoglobulin like receptor A1)
- SIRPD (signal regulatory protein delta)
- TAS2R13 (taste 2 receptor member 13)
- TMPPE (transmembrane protein with metallophosphoesterase domain)
- NFAT5 (nuclear factor of activated T cells 5)
- BIRC6 (baculoviral IAP repeat containing 6)
- BDP1 (BDP1 general transcription factor IIIB subunit)
- NAIP (NLR family apoptosis inhibitory protein)
- SLC60A2 (solute carrier family 60 member 2)
- SCLT1 (sodium channel and clathrin linker 1)
- OR1B1 (olfactory receptor family 1 subfamily B member 1)
- SPDYE1 (speedy/RINGO cell cycle regulator family member E1)
- POU5F2 (POU domain class 5, transcription factor 2)
- USF3 (upstream transcription factor family member 3)
- TET2 (tet methylcytosine dioxygenase 2)
- SHPRH (SNF2 histone linker PHD RING helicase)
- EBLN2 (endogenous Bornavirus like nucleoprotein 2)
- ANKRD36 (ankyrin repeat domain 36)
- C6orf163 (chromosome 6 open reading frame 163)
- TAS2R19 (taste 2 receptor member 19)
- PHC3 (polyhomeotic homolog 3)
- MNDA (myeloid cell nuclear differentiation antigen)
- TAS2R30 (taste 2 receptor member 30)
- WDR74 (WD repeat domain 74)
- KMT2C (lysine methyltransferase 2C)
- SPDYE2B (speedy/RINGO cell cycle regulator family member E2B)
- SUMO4 (small ubiquitin like modifier 4)
- CYBB (cytochrome b-245 beta chain)
- TAS2R46 (taste 2 receptor member 46)
- ATM (ATM serine/threonine kinase)
- ANKRD36B (ankyrin repeat domain 36B)
- C11orf65 (chromosome 11 open reading frame 65)
- GDAP2 (ganglioside induced differentiation associated protein 2)
- MEFV (MEFV innate immunity regulator, pyrin)
- INTS6 (integrator complex subunit 6)
- HELZ (helicase with zinc finger)
- BAZ2B (bromodomain adjacent to zinc finger domain 2B)
- GPR18 (G protein-coupled receptor 18)
- SPDYE5 (speedy/RINGO cell cycle regulator family member E5)
- PRSS48 (serine protease 48)
- PLCZ1 (phospholipase C zeta 1)
- NOTCH2NLA (notch 2 N-terminal like A)
- LNPEP (leucyl and cystinyl aminopeptidase)
- VPS13B (vacuolar protein sorting 13 homolog B)
- ARL17A (ARF like GTPase 17A)
- TNRC6B (trinucleotide repeat containing adaptor 6B)
- NBPF19 (NBPF member 19)
- SPATA31G1 (SPATA31 subfamily G member 1)
